# CHD7 (chromodomain helicase DNA binding protein 7) (part 1 of 6)

Organism: Homo sapiens
Source: GTRD 20.06
Method: at least one ChIP-seq meta-cluster of the factor in the promoter, -1000 to +100 bp from the transcription start site

Bound genes (15479):
GABRA5, BRWD3, CRYGS, DNAJC1, ROCK1, SHANK2-AS3, KLK7, CLDN15, CACHD1, ENSG00000272170, IL1RAPL1, ENSG00000235352, ENSG00000259300, N4BP2L2, TRIM35, LZTS3, IL11, CIMIP5, PPRC1, ENSG00000234207, LINC01121, ITGB3, LOC105372705, TTLL4, TANC1,
CDC42EP4, CPA5, RPL7P37, TUBB, AP2A1, AC104777.1, GCM2, NRDC, ANKMY1, PMF1-BGLAP, AC026471.5, CNTN1, PTPN23, FUNDC2, RNF144A, AC005740.4, CEP192P1, HIST1H3B, ARL1, MMP25, TSPAN1, ZNF638, SNORA7A, SULT6B1, SLC39A6,
MIR4522, EXOSC9, HIST2H2AA4, ENSG00000255872, ENSG00000263934, SLC9A3P2, HYAL2, MIR3181, TUBB2B, PARK7, AL035415.1, ENSG00000230695, HMOX1, TECR, AC087190.2, AL513314.1, NTHL1, NARF, RNU4ATAC16P, FOCAD, FOXO4, ENSG00000250984, HOATZ, ENSG00000223398, CLCC1,
ENSG00000236008, ARHGEF3, SOCS6, ENSG00000227236, ENSG00000234323, CD151, DDX59, SESN1, LINC02391, MED23, ENSG00000179141, SIKE1, ENSG00000257345, AC040977.1, RHOH, GAL3ST1, ARMH2, ENSG00000111671, CBX4, QTMAN, BBOX1, MT-TE, ENTREP1, ENSG00000250731, FAM217B,
AC023906.2, PRKCQ-AS1, NDP, UNC5B, CCNF, GIRGL, CYP2T1P, ETV2, RAB6A, PPP2R5A, SREK1IP1, AC009560.1, ENSG00000273062, SH3RF3, SRGAP2, TEX26, PDZRN3-AS1, AC092953.2, ENSG00000281676, CRYBB2P1, ATP9B, ARSJ, NFATC3, RMP64, PDZD2,
ENSG00000235084, TOP1MT, KMT2A, MON2, ENSG00000280893, LINC01600, AC009102.1, Z99943.1, NUTM1, TMEM62, ENSG00000257155, TRAJ28, AP001893.3, EFL1, PDE6D, RCSD1, ENSG00000235785, ARHGEF9, TAFA4, AC007952.6, ENSG00000279524, DCDC2, SYBU, HCG27, MTND4P3,
MSH6, TNS3, PRKAR2B, ZCCHC9, CTSS, ENSG00000236711, CRIP1, LINC00641, NSUN6, ENSG00000244153, UPK1B, FMO5, PJA1, ENGASE, CAPN1-AS1, RIMS1, WDR86, ETV7, LOC107984195, AC062015.1, ASAP2, DIO2, ALDH3A2, MINDY2, DNAH9,
ENSG00000274836, HOXC-AS2, CORO1C, RNU7-136P, ENSG00000231802, DDX46, CTHRC1, MYDGF, FAM174C, GMNN, TSHZ1, TSC22D1, RICTOR, TP53I3, AL049775.2, RRP7BP, ENSG00000223612, LOC105372295, RNU6-869P, AC097639.1, AACS, ENSG00000235911, TMEM253, PAXBP1, LINC02674,
OLIG2, TWSG1, STOM, TF, ENSG00000223401, MIR4540, RPL35AP14, ENSG00000243495, PRKAG2, AL137026.1, ENSG00000234967, BMP8A, ATP8B2, MEAF6, SEL1L2, EFTUD2, AP000936.1, UCHL1-DT, ENSG00000242488, TM2D3, H3-3A, AC009061.1, SMC6, CEP70, SNX7,
ENSG00000206417, PRKAB1, FRG1-DT, ENSG00000228242, ENSG00000241767, AL138831.2, FEZF2, ENSG00000239881, ZMPSTE24, LINC02909, LOC100128093, LINC01392, BTN3A1, AC079313.2, GPM6A, DIAPH1, VLDLR, EXOSC2, TAGAP-AS1, LINC03017, GIPC2, ENSG00000235308, ENSG00000271938, PTCH1, DGKZ,
LINC01635, NMNAT1, PIK3C3, ZNF326, TRAPPC14, MDGA2, AL161729.2, FOXN4, FXYD6-FXYD2, SOCS2, MMP16, ZNF616, TECPR1, AC005342.1, GPX8, ZNF790, WDR90, RBM38, PRORSD1P, SLC13A4, ENSG00000276991, PROCR, STXBP5-AS1, ENSG00000242507, EARS2,
SPMIP2, SNX5, ENSG00000262583, TFAP2E-AS1, ENSG00000255054, ENSG00000273004, ZBTB4, STON2, ENSG00000228175, CHIC1, ENSG00000249460, PRRC2C, RPUSD4, AFG2A, DUSP12, KCNJ5, AL162274.1, CLSTN2, ILF3-DT, ENSG00000256969, AKT1, KLF14, AHNAK, COG4, AP2S1,
ENSG00000214900, TESMIN, ENSG00000258357, TNRC18, DNAAF11, LOC105370969, GFOD1, SLC44A3-AS1, DACT1, AC012313.9, DENND1A, XRCC5, RHOT1, MYL6, HDAC2, OVOL2, C2orf69, RBP1, MLXIPL, TRAK1, ENSG00000250600, ENSG00000235382, PLEKHO1, LOX, SEC24D,
AC004233.3, SLC44A3, ENSG00000225416, RBMS1, WDR36, DENND6A, FARP1, PCBP2-OT1, CCT3, CEBPA-DT, ZKSCAN2-DT, ENSG00000226570, ENSG00000004866, MYO3B-AS1, AMPD2, BCKDHA, KLF3, RNU4-44P, SSR4P1, AC243829.1, ABHD3, PRRG2, LINC01350, LINC02569, LINC02257,
CD44, ENSG00000266910, HORMAD2, COXFA4L3, ENSG00000205056, METTL13, ADGRE5, ENSG00000254610, PTPN13, AL355870.1, RNU6-1306P, AC003986.2, LMAN2L, RPL36AP14, TEX9, BUB1, CSTF1, CLDN14-AS1, RPS17P6, AC018653.1, DPF3, SPART, PRPF40B, ENSG00000225205, BAHCC1,
TBX4, UTP3, LINC02410, NUPR1, AC026620.1, ENSG00000233491, TFEB, SLC35A5, LIMS1, SLC9A5, TMEM9B, LINC00929, CDH5, GRIK1-AS3, F5, ENSG00000233891, PLCB4, NRXN3, PRC1, GPR55, ZFHX4-AS1, KCTD5, AKT1S1, LINC02104, MUC4,
KRT8P7, NPL, TFF3, CPD, LYZ, MIR3188, STPG2, CBFB, ENSG00000275468, SLC26A4, AFAP1L1, ENSG00000270954, ENSG00000253158, ENSG00000273299, DLX4, DCLRE1B, ASTN2, ARRDC3-AS1, AC012574.1, MS4A4A, ENSG00000266969, SPTBN4, SUPT5H, PCBD1, TMED5,
ZNRF3-AS1, RNU7-56P, ENSG00000280987, IL20RA, MIR4429, SLC2A14, GTF3C2-AS2, TBCB, NEIL1, CACNA2D1, HSPA1L, MIR523, ENSG00000239445, KCNA6-AS1, CDK2, DRG1, NFASC, MST1, HSDL1, TMC1, KCNK4, TMEM198, PAX5, ENSG00000227803, ENSG00000278957,
ENSG00000280277, PIH1D2, ENSG00000232879, UBE2E3, ENSG00000258627, AL022313.4, MAP3K11, TRAV32, GASK1B-AS1, CHDH, FERMT2, BNIP3P14, RPRML, LRRC40, AP000350.5, C5AR1, LINC02961, DDI2, NOL8, ERO1A, IL1R1, ENSG00000111850, NKAIN4, AL356055.1, ENSG00000275448,
LSM1, ENSG00000215286, HACD1, RNF182, PTGES3, PCIF1, ZC3H7B, SGTB, PHLDA1, COPB1, ZFAT, SLC16A9, ENSG00000249216, TAT-AS1, C20orf204, MRPL39, HSD17B8, ABCF1, NOS3, PEG10, EPB41L5, GPR160, SRSF3, CDH7, NQO2-AS1,
ABCC1, MCHR2-AS1, MAPK10, NIPSNAP2, RUVBL2, RCN1, ZNG1F, EFHD2, VIM-AS1, MEF2C-AS2, RNU6-263P, SPOPL, ENSG00000267150, ENSG00000219993, ANKHD1-EIF4EBP3, LINC02870, TRPM7, ENSG00000189372, MVB12A, BNC2-AS1, HSBP1L1, ENSG00000125514, ATP6V0E2-AS1, PSCA, LRP1B,
SLC12A6, SPIN3, AC005736.2, SPATA9, PCGF2, C15orf61, CCSER2, DMAP1, GNA15-DT, PIK3IP1, CACNG2, BAAT, MIR548AW, KCNK12, APBA2, THAP5, RNF130, INO80B-WBP1, RNU2-32P, ENSG00000241532, CELSR2, PTPRZ1, CAMK4, COL6A5, UIMC1,
MGST2, CLMAT3, RORA-AS1, XG, UCHL5, SERHL2, AKAP5, TBX18, IL5, GRAMD1B, SP7, AC092673.1, RPL35, LZTS1-AS1, RNU6-1275P, AP003555.2, AC025437.3, BMF, C10orf105, LOC124900886, PRELID3BP5, TMX3, AC091564.6, MIR548T, TSEN2,
AC087388.1, PSORS1C2, RTCA, ENSG00000236156, AC092687.1, EML1, TEX22, VWA5B2, PRRT4, SARS2, RNU6-287P, RNF7, RN7SKP122, STAC2, ENSG00000226472, AC025423.1, ENSG00000213160, ALDH3B1, YPEL3, ENSG00000271474, NSUN7, C20orf141, ATP6V1B2, TRGV8, B3GALT2,
ENSG00000245904, RBAK, HSPA1A, MIR4259, CD274, RNU6-247P, PLEKHA4, AC074286.1, ATG12, CEBPB-AS1, AP003680.1, SYN3, ENSG00000225334, LOC107986837, DEK, ENSG00000253428, GRAMD2B, AC068724.1, ATP5MF, DPPA4, FMNL3, SCAMP4, MIR301B, VSIR, LOXL2-AS1,
MAN2C1, NXPH1, CHMP2A, ENSG00000273189, RNF212B, MMP23B, ENSG00000262587, ENSG00000249157, AC018690.1, M1AP, LYN, AC114401.1, AC005592.1, RND1, AC048341.2, ZSCAN9, WAC, SLC40A1, SRRD, ZDHHC4, TCF7L2, ENSG00000260440, HAUS3, PRPF38A, FBXO10,
ENSG00000232104, AC087752.3, CIT, AC005410.2, ENSG00000257920, AL139424.1, LINC02607, ENSG00000231643, SIX5, AC004584.1, TP53I13, AOAH, P4HA1, LINC02236, SH3KBP1, LOC101927018, TBC1D9, KIF26B-AS1, RPL5P24, HIP1R, ENSG00000263627, MIR1208, LRRTM4-AS1, AGPS-DT, SFT2D2,
LINC00323, TCIM, LINC00616, SERP1, AC111170.1, C7, SENP2, HAS3, DDX60L, CTDSP2, FBXL20, PC, KDM5A, LAP3, GABPA, C7orf57, MIR4432HG, ASAH1, DCAF5, TNS2, GTF2B, ENSG00000242154, EXT2, CXCL16, WDR6,
MAPRE3, TEX14, AC011700.1, STAU1, MIPOL1, ZNF462, SMPD4BP, FRA10AC1, FBXO43, DGKE, GABRR3, ENSG00000280744, TOMM20L, ENSG00000260526, RNF180, RHOQ, AC037450.1, AC096736.1, LGI1, MYOCD-AS1, SLC1A3, SCAF8, ENSG00000218180, FBLN5, STX11,
AC092944.1, LOC101927143, ENSG00000224825, ENSG00000225808, ACY1, NOD1, ZSCAN30, LRRTM3, AQP6, SPINDOC, ZNF860, ENSG00000244652, CNOT9, MROCKI, TJP3, SF1, USE1, HMGN3, ENSG00000273155, FNDC11, SNORA48B, GEN1, SAT1-DT, CCDC136, MSC-AS1,
AC013394.1, C2CD2L, FBRSL1, IFIT3, LOC124903667, DDC-AS1, SELENOT, TMEM126A, ENSG00000241383, EMC4, ENSG00000268750, PTH2R, FAR2, DENND2B, CRYZ, MIR7-3HG, CENPS, BCOR, CCNJL, TLK1, DENND4C, NFKBIL1, IVD, AC010486.2, HNRNPA1,
MIR124-3, PGAM1P5, ENSG00000218143, DMAC2L, SNORA74, ZNF710, FAM3B, LRRC74B, NDUFC2, SNORD55, DPH5-DT, PLLP, ANKRD29, EZH2, FAM110A, ENSG00000205424, TM4SF4, AC245884.1, ELF2, AURKAIP1, LRRC4C, RNF216, BTRC, DICER1, AVPR1A,
IFI16, ENSG00000257488, POTEF, RCAN2, AC025580.3, AD000671.3, CNBP, CUX1, S100A3, LOC124905258, LOC105374971, RPL13P5, SMYD3, NOSIP, AP006219.1, TPM1, SLFNL1-AS1, LY6E, LINC02882, LRP1, AC007728.3, SEC61G-DT, ENSG00000263809, DLX1, CAVIN1,
EVA1C, KIRREL2, SOX2-OT, SLC25A42, AP001596.1, EVL, OR5B15P, PPP1R2, TLR1, MCM3AP, DTWD1, PEX19, ENSG00000259923, SEC14L5, ENSG00000257954, POLA2, RHOJ, VPS50, BZW1, ENSG00000283147, SCP2, HOXD8, ENSG00000253920, BOD1L1, IGFBP5,
MIEF2, GLIS2-AS1, CLIC4, RAB30, DNAJB9, YARS2, MYBPH, RN7SL160P, LARGE2, DMRT3, MIR31HG, ADIPOR2, JMJD7-PLA2G4B, DAAM1, ENSG00000259827, AC026191.1, MSRA, KCNMA1-AS1, AC092168.2, ENSG00000254151, ADAM22, AC007610.2, ENSG00000259348, H1-2, HS3ST4,
ADAM20P1, AC074011.1, ENSG00000258018, ZNF562, WNT10A, SRI, MRPS30-DT, DCK, ENSG00000276057, RHOB, HPDL, RAP2C, FHL1, RNU6-821P, FANCM, CNKSR2, CRISPLD1, PRKCZ, NCAN, MIR5683, AP001107.5, B3GALNT2, RSRC1, IDH3B, ENSG00000272381,
ENSG00000243440, EIF5B, NOX5, LOC105373643, SNORA24, CDC73, ENSG00000250891, LINC01038, PNRC1, MTNAP1, LINC01124, NLK, LRRC4B, LOC645967, RNA5SP155, AC011933.4, SLC22A4, EML3, RNA5SP34, XRCC2, CECR2, HMGB1P32, NTAQ1, SSC4D, RPP25L,
ETS1-AS1, MYH2, AP1G1, SLC27A5, NRSN1, LOC100507053, ENSG00000106540, ZNF783, ZIM2-AS1, ZC3H18, AC074257.1, TIPRL, FAM222B, RPS21, CXorf58, NENF, AC023906.3, OTOP2, LINC02846, SUN3, QKI, SORBS2, CACNG6, NDST1, ENSG00000105793,
ZC3HAV1, NUAK1, GRID2, TM9SF2, ENSG00000234685, GNA13, MRPS18C, GPC4, SLC38A4-AS1, NEFL, STK3, FOXA3, RRP9, AAR2, DECR2, MIR4492, MYLIP, MEF2D, AL021408.1, SLC7A7, AC005332.4, GPR180, UBAP2L, AP3B1, PIK3CB,
RPS27L, MTRES1, MGME1, ABCF3, PCARE, PRECSIT, CA12, ZFYVE19, AC002480.2, NBEAL2, PRDM8-AS1, HARS1, MYOT, LOC124905013, MRPL17, SEPTIN7-DT, H3C5P, RGS5, DDIAS, PLXNB1, NCDN, HLA-DOA, ENSG00000260430, TMEM263, ZNF2,
SEPTIN11, UCHL3, FBXO34-AS1, PDSS1, TEAD2, SHLD3, BCL2L13, CBX8, RAP1GAP2, RN7SK, ARHGAP18, OTUD5, TTLL12, TMEM30A-DT, FAM3C, REV3L, SLCO5A1, NKX3-1, IFI6, SERPINB9, PRRT1B, ENSG00000253257, ZSCAN18, ZDHHC2, ZNF250,
VMP1, HDGFL3, MIR7845, ENSG00000250666, KLHL20, C1orf21, CALB1, NXPE3, COPS5, RANBP17, RBM7, LINC02338, RBM46-AS1, CCAR2, HECTD4, DNAI7, AL591030.1, LDHA, TOMM7, IL17RD, ENSG00000232851, ENSG00000204365, RN7SL499P, COG8, MIR3143,
LINC02639, CMTM8, NFXL1, GUCY1A2, ZHX3, TPRN, GMFB, CNGB3, IDO2, LOC107984948, COL12A1, AC112495.1, SLC16A1, SPRED2, RBM20, KIF1B, TMEM235, ENSG00000234721, ENSG00000267764, AFP, XPC, HMGA2, TMUB1, CPLX2, CIDECP1,
TUSC1, PRKG2-AS1, ACSL6, ASF1A, NFE2L2, ENSG00000280168, ASPH, POGLUT3, GRK2, RPS23P3, AP001619.1, KLK13, LINC02289, EDA, LINC02615, NFKBIA, VPS8, ACADL, CLEC2D, SEMA5A, CIBAR1-DT, ENSG00000185960, GRIN3B, RNU6-1276P, SNAI2,
CPXM1, DUSP8, INMT, PIGC, PAFAH2, RAP1A, KLF15, SEC24B-AS1, SFXN3, SNAI3-AS1, SPATA31E1, SLFNL1, RGS12, LINC01592, TRIM46, CNIH4, AC027287.2, KRTAP4-9, TXNRD1, H2BC17, KIAA1143, MOV10L1, YTHDF3, CFAP251, ENSG00000253535,
C4orf46, NCAPD2, PAX1, AC023790.2, CDC25C, MIR4422, ACER2, ENSG00000253603, AL583722.3, DLGAP2-AS1, LOC100506405, SHBG, ENSG00000168746, TSEN54, KIRREL3, MT-TY, LINC01108, HINT3, DNASE1, ITGA9-AS1, MMP15, PSMA1, AL354919.1, CAMK1D, ENSG00000252850,
MIR199A2, KLHDC9, SS18, KRT19, ARHGDIA, RBM26, AC005144.1, MED21, RN7SL635P, COQ7, ANOS1, ENSG00000257489, SNX8, FGF14, AL513324.1, CTSE, AL359915.1, TPRG1, TMED7-TICAM2, CFAP52, FGF1, NOB1, ENSG00000275161, MT1X, ADAMTS3,
SRRM2, PRR14, LOXL2, LINC03050, IRX5, C11orf98, DYNLL1, DLEU2, ADAMTSL1, ADA, ZNF461, C6orf132, BAZ2B-AS1, PRKAA2, CADPS, RBM23, FRMD7, ACTA2, PLSCR5, ENSG00000237980, BLTP3B, R3HDML-AS1, INPP5F, CCDC78, AC005008.2,
AC084864.1, MIR9-3HG, REEP5, AC005837.4, PRICKLE2-AS3, ENSG00000257582, LINC02837, TENM3, EFHB, AC025810.1, TXNL1, AC067750.1, AC079310.1, HAUS2, CDC14B, ENSG00000250257, ZNF251, RPL23P8, DCP2, ENSG00000141858, RAE1, MT-TC, ITSN2, ENSG00000257935, FNTB,
ENSG00000249244, RPS18P3, ZNF767P, AC100791.1, ANAPC2, TNNT3, TAGLN2, MUS81, PRDX4, CCDC69, RN7SL408P, RIN3, ENSG00000258465, ELK4, ENSG00000237279, AL450990.1, ENSG00000257986, ESF1, FOXS1, MRPS17, EAPP, AC005229.4, ENSG00000255027, ENSG00000231827, ENSG00000280310,
ENSG00000220986, ENSG00000235182, DEDD, NRARP, NUDT10, ARMC2, ZNF697, AL354977.2, GALT, SLC46A3, ANGPTL4, C8G, ENSG00000254552, RAB18, IFT38, REPS1, RHEBL1, XPO5, ZNF891, ZRANB2-DT, RNU7-35P, LIAT1, BANCR, PEX11G, MEFV,
LOC105372321, NPIPB8, MYOCOS, ENSG00000258404, GTPBP2, TNNC2, CYP2C18, MT3, LOC100288416, LSM14A, AC025442.1, ALOX5AP, DXO, MKKS, ZBTB1, SRARP, RNPS1, FILIP1L, ZER1, ENSG00000275372, MIB2, CERKL, BTBD18, ENSG00000236437, TRAF2,
DNAJB6, NCOR1, IFT56, MXD1, VGLL3, TUBA1C, GAL3ST3, NDUFA5, LINC01915, AP000640.1, ZNF19, LINC01603, POLR3K, MRPL13, KCNIP2-AS1, ENSG00000236408, ZNF423, CENPM, CCDC71, OVOS2P, AC110285.6, ZNF702P, ATP10B, ETFA, CXCL6,
CELF2-AS2, TECTA, TFF1, SUPT4H1, UBL7-DT, SORBS3, ENSG00000259843, AP3B2, GFM1, UBIAD1, TBX10, CYRIB, RAB33B-AS1, LURAP1, ANKRD46, LRRC3B, FAM199X, NMRK2, MT-TR, SNAP29, WASH3P, AC091736.1, ENSG00000279663, CACNA2D4, GYG1,
COL1A2, ENSG00000278072, ENSG00000270761, CAPN15, CHID1, DCDC1, HACL2, LOC105370061, SEPHS1, ENSG00000197943, ENSG00000267299, LINC01235, TNFRSF10A-DT, MMP9, CRYZL1, PI4K2A, KLHL41, AC114814.1, ZBTB37, DNAL1, SMARCAD1-DT, FLJ46284, FMN1, GRIN2C, RAB10,
NEK6, ASCC1, COL9A3, EBF1, PRMT3, SLC37A4, NREP, CDC20-DT, RBIS, CCBE1, LRRC8A, FBLIM1, ENSG00000270876, RPS5, AL353803.4, USPL1, BSN-DT, SH3BGR, CPLANE2, SLC22A5, ENSG00000233639, TEX46, UTP4, ENSG00000270604, MT-TP,
ENSG00000206144, ENSG00000254678, RNVU1-34, PSMD3, CYP7B1, LINC01204, CTIF, ENSG00000182621, NDUFAF7, AC124276.1, NQO1, CEP76, DDX51, FAM167A-AS1, AKAP10, APC2, FRMD4A, MZF1, AC008063.2, AC017002.1, GPANK1, RGS16, PRKAR1A, CNRIP1, AC105105.3,
PPA1, CCDC112, LIFR, EFS, ZNF385D-AS2, ENSG00000272865, SNORD114-29, IFT57, RPS20P25, DIS3L-AS1, HDDC3, MIR4697HG, DLX2, HMGXB3, RMRP, LINC00240, GLRX, HHIP, TDP2, RABGEF1P2, ENSG00000254557, WNT3, C11orf52, ZWINT, THBS2,
OSR2, APCDD1L-DT, NME4, SAMD14, HNF4G, RUSC2, AC012150.2, PEAK1, TXNRD2, ELOVL4, MPDZ, PPP1R16B, SNRPG, RN7SL452P, PTPN18, MIR512-1, RNU6-740P, LINC00316, FABP7, MIR4715, AC079305.3, TOR3A, NCMAP, SMAD4, AKNA,
PTGDS, CD37, PTX3, LAMA3, WNT9B, ANO9, FAM53B, BMP4, MIR193BHG, USP46-DT, IGLVI-63, TRPV4, LINC03098, ENSG00000258633, ENPP3, LOC105370532, CENPV, COX6CP5, LOC124904154, ZBTB17, ENSG00000170919, C5orf15, LRRC61, PRAME, LINC01619,
ENSG00000229921, AC104623.1, KIF11, LRRC37B, SNHG11, PLIN2, TRAJ27, PROC, RBM24, ENSG00000236894, CHST15, RPL21P122, ZDHHC5, ENSG00000261485, CCDC59, WDR48, POT1, AL031666.3, ENSG00000235008, MIRLET7I, ENSG00000253695, RILPL2, KTN1, CKS1B, EIF5A,
TDRD3, C12orf57, TNPO1, ENSG00000280440, ZSCAN5A, CEP63, ZNF570, ANKRD17-DT, MT-TN, KC877392.1, GAB2, PPP1CC, MIR3174, DLGAP1-AS6, ADPRS, MIR3907, TIGD1, SLC25A40, XIRP2, MARCHF9, WWTR1-AS1, MED12, PFKFB4, NDFIP2, PLK2,
ZBTB20-AS4, UBE2D4, PSEN1, LOC124907890, SPNS1, ENSG00000264116, EDNRB, LOC124900476, HMGB3P28, SOX5-AS1, AC079834.2, PCMTD2, GRIFIN, HM13-AS1, AL135905.1, CARD8, LINC02981, HSD17B14, ENSG00000236580, ZFHX2, MCF2, SMIM43, ENSG00000271196, SUMF2, LOC124900554,
LINC00426, FKBP2, ELAVL2, AC243960.1, TMT1B, TRPM4, WDR7, SNCAIP-AS2, MCRS1, CTNNA1, AC103702.1, ZNF138, KCNK2, ZNF475, ENSG00000213076, MTIF3, AP001469.2, ZNF397, LINC00458, ENSG00000213904, CCDC81, RAP1GDS1, SMAD3, TECPR2, AC060809.1,
ENSG00000162840, SLC39A8, LINC00466, LRIG2-DT, THSD1, NOX3, RPL21P119, TNS4, SLC2A12, TAS2R1, PARP8, AFTPH, AC008403.3, ENSG00000269755, AC090912.1, GORAB-AS1, SULT1B1, LSM11, WNT5B, ARPC4-TTLL3, PHF12, AP003128.1, VAMP1, PRKN, AL589765.5,
TSPAN2, CEP112, CIMAP3, RREB1, BDNF, ITGB5, PPARGC1A, DOP1B, ENSG00000268643, TMPRSS9, CHRM3, CBX1, ENSG00000253477, MTMR4, SNAPC5, ENSG00000237301, RNU6-343P, TBCA, LOC124900380, WBP1, NOL4, LEMD1, KCNK1, PTPRM, NRXN3-AS2,
DNAH8, INSYN1, SCML2, PTRH2, ZSCAN29, NDUFS3, RPL23AP18, MCTS1, ANKRD33, MARCKS, MMP1, CD79B, ENSG00000159216, LINC00485, ZBTB18, METTL9, AC104063.1, CNIH1, HNF1A-AS1, PGRMC1, RASL12, ZC3H15, GPRC5B, MARCHF1, NRCAM,
TOB1-AS1, EEF1DP6, RIMOC1, LRRC70, ENSG00000176912, NFRKB, RELA, PCDH1, AC010997.2, SLC27A2, MYEF2, COL10A1, TSPAN15, BMPR2, AC087277.2, RNVU1-26, PAQR4, RN7SL68P, BTBD3, FAM13C, ZBTB26, RNU5A-8P, ENSG00000261039, ENSG00000270748, MED7,
FGF2, ATP6V1B1-AS1, SNX16, TTC41P, TMEM39A, PADI2, RNF187, ART3, ENSG00000280326, MIDN, LINC02722, AC007637.1, COX5A, RN7SKP244, ZZZ3, DCAF13, SP4, AHSA2P, HSD17B11, CC2D2A, FBXO38, BBIP1, CEP97, RNF207, FLT4,
AC005972.1, MAPK8IP3, H3P41, ENSG00000265743, RTL8B, YWHAG, TLCD4, AC099314.1, RN7SL802P, ENSG00000235945, ENSG00000266501, ENSG00000228695, ATAD3A, MIR219A1, RSAD2, TMEM33, DDX3X, VPS41, FOXRED2, RAP2C-AS1, SNORA14B, LIMA1, CNMD, ADGRV1, ALDH9A1,
ENSG00000267146, MIR4674, ZMIZ2, MIR6134, KBTBD7, AL136115.1, UBE2D2, TMPRSS4, CD248, ENSG00000282897, LINC01524, ENSG00000278448, HEIH, YKT6, KCNA1, ENSG00000199786, SLC25A25, CALM1, TEP1, HSP90AB1, AKAP1, C12orf76, ENSG00000214369, DNAJB2, AC009505.1,
MIS12, SLC37A3, USP21, ENSG00000226200, AAK1, SNORD42B, PRCD, IGFLR1, CD300LG, SNX10-AS1, ENSG00000213877, GOLGA8B, AC092675.1, ENO1, MAST3, ASXL3, NDUFB4, MIR4645, TUBD1, MYO3B, ARHGAP5, CPSF1, SNX13, THBS4, AGR3,
CANX, ARHGEF17-AS1, ACOT6, SALL2, CASC23, RNU7-123P, AC000035.1, ENSG00000267168, TGFBR3L, TARS3, AC110769.2, NXF4, CTXN2, LRMDA, PPM1F, SNX25P1, EXOC1L, SLC37A2, DNAH3, MYO7B, VPS33A, MIR4505, PSMG4, CNTNAP1, PROS1,
AGAP3, MIR199A1, HSPA1B, KLF7, KCNC1, KIF22, CUL4A, RNU6-450P, RCN2, AC019254.2, RECQL5, BBS4, LOC105370906, YAP1, C10orf67-AS1, FANK1-AS1, EGFL7, STAM, IRAG1-AS1, USP13, DHX30, MYOM2, SUGT1P4-STRA6LP, OTULIN, UBASH3B,
SERINC5, CGB7, NEDD9, EFNA5, ENSG00000259115, BORCS7, MARCHF6-DT, MET, LOC780529, BRIP1, STUM, ENSG00000212127, SULT1C4, TPPP3, ENSG00000273570, AC098649.1, SLC25A35, PLAT, H2BC15, ITFG2, AC144450.1, KANSL1-AS1, AC084866.2, ELAC1, ENSG00000244560,
RCOR3, MIR4503, ENSG00000272931, ENSG00000273297, DOLK, APCDD1, MYO1B-AS1, SNORA50C, LOC105374235, DPYSL3, ENSG00000225173, ESRP1, GPR108, TMEM175, NLGN2, UQCRC2, CALML4, GINM1, ENSG00000248351, PCOLCE-AS1, GCN1, CDK5R1, MIR125B1, METAP1, CHSY3,
ENSG00000258425, SNORD13P3, AL161938.1, ENSG00000264345, TP53BP1, RN7SL371P, GTF2F2, RAD54L, ATF7-NPFF, LOC100418888, JRKL, TXNRD3, PIKFYVE, KMT2D, ATP5PD, ENSG00000234061, ENSG00000274259, PGM2L1, AC009806.1, NNT, FSTL1, LINC00445, ENSG00000258539, ENSG00000223458, ENSG00000269681,
TAX1BP1, CASP3, IMPDH2, RABL6, JAM2, GNL1, NR2C1, VIP, SLC39A14, TRAM2, CCDC107, ARFGEF1, CPNE1, SAMD10, AC012358.3, ENSG00000257221, LATS1, SLC35A2, MSH2, ENSG00000274414, ZFHX3, CCND1, RN7SL812P, ENSG00000198948, NR4A1,
ENSG00000239281, MAPT-IT1, ENSG00000247699, USP1, CSNK1A1, CFAP46, CAVIN2, NUP210, SLC35F2, ENSG00000246263, ADAP2, MANEA, MYO1B, ENSG00000259088, GOSR1, CDX4, BRD10, MCL1, CMTM3, ENSG00000253173, TRAV8-3, TIGD6, WWP2, SPECC1L, RAB35-AS1,
CRACD, KRT8, SYNGAP1, ENSG00000279430, ALS2, ENSG00000228839, ENSG00000259409, CNN3, CHILL1, ENSG00000241228, SYT6, POLR1A, ENSG00000248288, ENSG00000276664, GRIK2, PI4KA, BCL6, ENSG00000237499, ECHDC3, ADAM29, COX14, ENSG00000236056, THAP12, AC092117.1, ENSG00000222460,
RPL21P103, RDM1P5, NHSL1, CFAP45, AC018607.1, FAM174B, DDX41, INTS2, CHD8, SLC35F1, ADAMTS14, KCNH3, CAPN14, TRAPPC2L, SLC15A3, AP002761.4, LOC124909376, LRRC57, EOLA1, MIR3659, STARD3NL, WARS2, ENSG00000279637, MIR210, EPC1-AS1,
ADAMTS12, CLIP1, PID1, ENSG00000255270, FLOT1, ENSG00000255552, CCDC106, ATG7, ENSG00000267594, LINC02902, RPS6KA2-IT1, EFNA3, GUK1, STMP1, MADCAM1, AL590867.1, INTS11, AC007463.1, S1PR5, PACRG-AS2, SLCO3A1, DDHD2, AC051619.4, BOD1L2, TRIM59,
DOK7, LZTS1, VTRNA1-3, PAFAH1B3, LOC101929457, CACNA2D3, RUVBL1-AS1, KIAA0930, ENSG00000151327, GPC6-AS1, ZNF432, SP5, PIK3CD, MISP3, NRIP1, ENSG00000177803, FNBP1, ATOSB, ZNF354B, SNORD114-28, CBLN1, ZDHHC8BP, WDR81, AC116337.3, NFKBIB,
AIFM3, AC134349.1, KRT7-AS, ZGRF1, GRM1, ENSG00000274330, ENSG00000280003, AL121929.1, CSRNP1, ZNF396, RFX2, PSMB9, RAVER2, DCP1B, JAKMIP1-DT, ENSG00000279243, MIR3934, TMEM248, ENSG00000259564, ZFP30, ZNF701, TFPT, TRBV8-1, IFT80, ENSG00000273812,
ZNF585B, SERTM2, TRABD-AS1, CHROMR, ENSG00000224448, KCTD17, ENSG00000232445, ZNF805, MEG3, ADAT1, WWC2-AS2, RORA, MYO1C, ENSG00000236858, MAN2B2, HDHD5-AS1, SHQ1, TMEM179, LINC02547, ENSG00000259380, ILF2, PAX7, PLEC, TBC1D19, GARIN1B,
CHORDC1, ATP13A5, ENSG00000232202, ENSG00000266282, HENMT1, LOC101927588, SATB1, CUL9, ADORA1, CNGA1, TPST1, BEST3, ENSG00000216624, CLEC1A, FSIP2, ENSG00000252139, ACO1, LOC400622, LMX1B-DT, FXR1, SUGT1, CA6, MED29, SNX30, C1QTNF6,
TGIF2, ENSG00000228065, NUP93, NRSN2, SAR1A, DCBLD1, FFAR4, SLC18A3, VSIG10L, DCTN6, ENSG00000258963, VASP, HECTD2, GOLM2, LINC02123, ENSG00000256632, TMEM50B, MSANTD2, HPCAL1, SPG21, XPOTP1, SEMA6C, ENSG00000235679, CEP135, ABCA15P,
UBE2Q1, GMDS, RAPGEF6, AL353747.2, FAP, CLTCL1, RAP1B, RPS20, RPL26P8, ENSG00000233058, ENSG00000231547, ZNF490, PYCR2, ACVR1, DNAJB5, GLT8D2, GRIA1, ENSG00000270516, NSMCE1, ATP5MGP3, RIPOR3, LOC100128993, TTLL6, ENSG00000232725, SYNPO,
POLR2C, PROP1, ENSG00000257497, BOLA1, SPECC1-DT, ENSG00000268744, LINC02366, ISCA1, AAAS, RNU6-20P, MYOD1, DEGS1, ENSG00000258998, SLC27A6, MARCHF6, RRAGD, ENSG00000225979, ENSG00000271443, ZBTB35, ALG14, ADAM28, DCLK1, ARHGEF2, NFKBIZ, DCAF6,
LINC02980, SMYD4, NME7, SPPL2B, MAFA, ENSG00000278918, ENSG00000256552, NIPA1, ENSG00000283619, LINC01993, MTRR, LRRCC1, ENSG00000229766, HMGB3P22, LINC03143, AC104472.1, AC100775.1, IL4I1, CCNJ, NAA20, NGEF, BEND7, KCTD18, ALX4, MIR6781,
FNTA, ENSG00000258311, RN7SL556P, DYNLL2, SLC38A6, MYL9, ENSG00000226435, MRPS15, AL590714.1, ATP6V1E2, MT-ND3, ENSG00000228169, YIPF5, ANAPC10, MIR1288, ATG13, ENC1, SYCE2, PLA2G6, AL590302.1, MGC16275, SINHCAF, ENSG00000253553, PBX3, MACO1,
SCG5-AS1, MT-TV, ENSG00000249735, SEC11C, SMG6, RNA5SP190, LINC01953, TXNDC15, PPP1R1C, AC009093.6, LIN54, RASGRF2, MGAT1, ENSG00000256721, LAMTOR1, DHDDS, CCK, ENSG00000255508, RHBG, ENSG00000249175, RAB4A, GPC5-AS1, GALR1, ENSG00000260650, NUP85,
ATPSCKMT, MIR6124, GATA5, MFHAS1, PSMD1, TRAM1, MIF, SPHK1, MARS1, HSD17B7, ENSG00000258048, AC068672.1, KIF5C, CNOT12, NEK2-DT, PARP3, ENSG00000204399, MIR4756, MMACHC, HEXIM2, AC016700.3, AC109597.2, CLCN5, TK2, AGAP1-IT1,
ZNF818P, CHST8, AC104825.1, SSX2IP, PSME3, TSG101, AL117379.1, ALG5, FERMT3, PKP3, RARG, PPP3CB, ZBTB11, PPP1R37, KCTD12, GPR199P, PPFIA4, AMPD3, PRKRIP1, FOXN2, MTUS2, ENSG00000259466, VIPR2, ZMYND15, AL160411.1,
PLBD1-AS2, Z99572.1, USP2-AS1, ARMCX5-GPRASP2, EVA1B, AC004803.1, RBPMS, MGST3, SNORD118, LINC02288, CLIP2, AC099811.5, TENM2, ENSG00000254310, CCDC134, LOC105274304, RNU6-730P, ENSG00000224367, ZFAND1, LINC00605, RNVU1-4, ENSG00000232896, MMP12P1, TP63, ST3GAL6,
GALE, ME2, KRT32, BICC1, TBC1D10A, NAT1, ENSG00000250971, EMC3, TMBIM6, SLC39A13, TMEM156, LRCH4, SKIDA1, RTL8A, TAS1R1, ZNF254, HNRNPU, KCTD3, PIK3AP1, ENSG00000257808, C20orf96, LRIG1, ENSG00000231529, RNGTT, NRIP2,
CAAP1, ENSG00000278934, TVP23A, AC008760.2, PARL, SRGAP2B, IL17RB, NACA4P, TCF24, FGF5, DRC8, C12orf75, ENSG00000232065, AC010729.2, FNBP1L, AC092813.2, RPAP2, MIEF1, ENSG00000256540, NFIC, KDM4A, ZFAND4, ENSG00000188707, MIR124-2HG, IGHV3-57,
ENSG00000271849, SUCLA2, EGR1, PHYHIPL, XKR9, MAB21L3, KRTAP3-1, GAS2L3, AL161937.1, KIRREL1, ENSG00000278217, MARCHF5, UEVLD, FSTL3, HPAT5, CDC42, ZNF395, PKM, RINT1, TACC1, AC112220.2, ENSG00000242797, ELN, ENSG00000205360, DPY19L2P3,
TRAV40, INTS5, VRTN, LAMA1, GBA1LP, EGLN2, LOC105374428, EIF4B, ARPIN, ZNF746, ENSG00000224490, RAB36, MIR449C, INPP4A, ATG16L2, NMT1, AC092720.1, TYW5, ENSG00000253348, ZW10, STRIP2, AC139530.3, AASS, ENSG00000226977, FHIP1A,
PCMT1, ENSG00000100101, RN7SL633P, TADA2A, IDO1, ENSG00000254233, AL513211.1, RALGAPA2, RFFL, SLC17A6, ENSG00000228438, ENSG00000278969, ZBTB9, NHERF2, ENSG00000243993, ENSG00000258457, PPL, CDC34, FNDC3B, SLC7A3, AKAP13, ENSG00000273870, ZNF436, NDE1, MIR4466,
AP000879.2, ENSG00000272205, LOC124901020, SMG8, LOC100507250, IGF2BP3, ZMIZ1-AS1, NKX2-1, PLEKHG3, TET2, STAG3L5P, ARL6IP1, MARCHF8, LRP2BP, ANKRD44, AL162511.1, AL390037.1, PLD5, QTRT1, NYNRIN, ENSG00000258728, AL513320.1, KIF18A, MYCNOS, AC092811.1,
RSPH3, LINC01716, AC092171.4, SEZ6, ZNHIT3, ARFGEF1-DT, SNCG, HEMK1, SH2D5, CRYZL2P, ZACN, C2CD4D, ENSG00000278896, AJAP1, GRAP2, OTUD6B-AS1, DGCR5-1, BRD1, USP12, HMGN2, RNU6-592P, CCHCR1, ENSG00000270435, HPS3, ZNF468,
ANKRD6, STOML1, ENSG00000229167, SKA2, ENSG00000259342, ENSG00000256661, ZNF775-AS1, CCR3, AC034198.2, ENSG00000183929, ENSG00000235497, SLC60A1, ENSG00000256083, ENSG00000259687, USP18, RXRB, XPO1, AC010761.6, NR1D1, TIMP1, TCOF1, ZNF791, ITSN1, ACSS2, PDCL
